Transcription factor: RLF (RLF zinc finger)
Species: Homo sapiens
Database: DoRothEA, low-confidence levels D and E
Confidence scale: A (highest, curated) to E (lowest, predicted from motifs or co-expression)

Confidence E, positive mode of regulation (496):
ERCC6L2, TNKS2, CHORDC1, NDUFS3, PHF21A, SARNP, NDRG1, PITPNB, SMCHD1, INTS6, TOR2A, ENO2, ELOVL1, MPND, CCNH, TNFRSF10B, ATP5MC3, TDG, TMF1, SLC35C1, RNF19A, POLR3H, RNMT, RPS6KA4, RCOR1,
RNF138, OTULIN, KATNBL1, GATAD2B, DYRK1A, RORA, CNOT2, EIF1B, GCC2, BTG3, ATP5MF, ZNF394, HECA, LAMTOR2, ABCB7, ARRDC3, LRP2BP, CISD3, SAMD8, NMD3, CLPTM1, SDHC, SERTAD2, FYRD1, CYC1,
RPS6KB1, ARL8B, ZFP36L1, TCF4, EIF4E2, FAM86C1P, KEAP1, CHCHD10, SNRK, TMEM223, MIER1, HILPDA, LAMTOR1, FMR1, MRPS17, BARD1, HGH1, MAP3K7, NDEL1, PIP5K1A, EGLN1, DOLPP1, MAPK6, TIPARP, ZNF395,
RAB1B, TMEM203, LRRC70, BRD4, AKR1A1, GABARAPL1, ZNF654, CWC25, FNBP4, TRIM33, JMJD6, PLEKHG1, BNIP3L, UBAP1, KHDC4, SENP6, ECHS1, PDE8A, IFRD1, ARID5A, YTHDC2, HIVEP2, NAA25, CNPPD1, JMJD1C,
NECAP1, RNF217, RELA, FAM91A1, SSNA1, ATXN7, ZCCHC2, SLC2A3, TSC22D2, CYLD, ZNF451, ZNF26, ZMYM5, PAXBP1, UBE2B, PRADC1, MRPS34, ARID5B, RBM15, ACTL10, GOLT1B, NCOA1, ZUP1, OTUD4, NLRX1,
SDHB, CNOT6L, RYBP, TUFM, CDK5, PTPN12, PHB1, UQCRC1, MED18, ZBTB20, DBI, HNRNPD, PTPA, AURKAIP1, OSER1, ZBTB35, BACH1, ETFB, PHF3, BCLAF1, CCNL1, YY1AP1, CPT2, SLC35A4, INSYN2A,
MTF2, RC3H1, ZGRF1, UIMC1, TLK2, UBC, DICER1, PCYT2, XRN1, MAP4K5, PPIL4, MATR3, PPP1CA, SMNDC1, ARID2, COX8A, NDUFB9, PSKH1, USP12, UQCR10, SERPINB9, CSGALNACT2, NHLRC1, ZBTB43, ITCH,
PRRC2C, EGLN3, GEM, PCNP, SAV1, AIFM1, LRRFIP1, KDM4C, TENT4A, ADNP2, SLC30A7, TADA3, APEH, PELI2, NDUFA1, ANKRD37, PIWIL2, RAPGEF6, SCHIP1, ARL5B, SPAG9, NUP153, BLOC1S1, RAP1B, WAC,
DHX15, C9orf72, ZNF460, ATAD2B, CCNQ, NAPB, PPIG, NDUFS8, C1orf52, HINT2, NDUFB1, ATP5MC1, MARK3, NR2F6, SMURF2, MAPK1IP1L, CCNT1, TAF1D, SRSF4, XTBD1, VPS25, PPP4R3A, ZNF791, MRPL34, RHOQ,
DENND2C, PCNX1, RGPD5, TRUB2, KDM5B, ELF2, PER1, N4BP2L1, UBE2V1, ABL2, SNRPA1, BTAF1, SLC25A11, GNA13, LONRF1, GAPVD1, ZBTB21, SP100, LATS2, PLEKHA1, USP37, TBC1D15, NDUFV2, ZMYM2, SCML1,
COX6B1, PATL1, EMSY, AFF4, MLEC, COX5A, MUL1, RNF122, CFAP69, BHLHE40, CTDSPL2, PHF13, FIS1, BRAF, SLC61A1, SEC24B, CNKSR3, CBFB, MALT1, EPC1, KAT6A, FITM2, DCUN1D4, SPDYA, YPEL5,
ZNF267, CHIC2, MRPS11, FBXW7, DCUN1D3, WDR26, MRPS18B, FOXP1, RIOK3, B3GALT6, AGO2, RBM27, SIAH1, EMC10, ANKRD12, FNIP1, MIDEAS, AEBP2, CAMSAP2, SNAPC1, ELOB, GPBP1, PTBP3, GPAA1, NIPBL,
AMACR, ZDBF2, PHF20L1, ZNF331, DNAJC30, OXSR1, NOAZFP, DNAJC27, HMGXB4, NUP58, NDUFB10, UBA6, ATP5F1A, CLK1, PICALM, TACO1, ZCCHC7, ZNF548, FBXO11, BNIP2, COX5B, P4HA1, SRSF3, HACE1, NAF1,
ANKRD36C, ZNF143, ADM, U2AF1, POLR2L, DDX47, UBR5, RIOX1, SNX25, FOXJ3, PRDX2, SMC5, PNRC1, ZNF841, CACUL1, ERO1A, ESYT2, TMEM250, ATP13A3, ACADS, UBR1, RBBP6, RAB21, UQCRQ, CEP95,
USP42, FADD, USP36, UHRF2, DOLK, PIBF1, SBF2, ANKRD13C, RLIM, PER2, ZNF12, ATP5ME, PSMC6, KDM3A, ELL2, TNFAIP3, MRPL58, VAMP4, GPCPD1, TWF2, CHMP2A, RBMS1, CEP170, HNRNPDL, UBL4A,
TSR3, YIPF3, RPP25L, CDK2, ELL, ERRFI1, SDE2, IVNS1ABP, TCERG1, SENP5, ANKHD1, TST, ATP6V0D1, NDUFC2, MEGF8, COPS7A, CYB561D1, PELI1, VPS54, NPAT, PHF10, MAP4K3, DYNC2I1, ARMC7, KMT2E,
ECD, PPP1R3B, SLC4A7, USP15, MMP15, ARPC1A, B3GAT2, ATG2B, ILKAP, NDUFB3, PDK1, CWC22, PTP4A1, ASXL1, KDM7A, MED11, SINHCAF, TXN2, RSRC2, CLDND1, ANKDD1A, TEX264, PIGA, WTAP, FEM1C,
WDR45B, RASA2, ALG1, HNRNPA3, RBPJ, CHD1, RIF1, CSNK1E, RICTOR, H3-3B, DENND4A, WDR33, RNF114, ZNF160, ZC3H7A, SLC71A1, RAB8B, TRAPPC1, YTHDC1, WDR75, ZSWIM6, MXD1, PGAP1, DDIT4, DGKH,
REL, SH3RF1, TXLNG, GTPBP1, WSB1, PPP6R3, LIMS1, SAC3D1, STRN3, IPMK, STX6, NFIL3, CHD2, PRDX5, POLR3K, PPME1, RAB12, MRPS7, PPP2R2A, LDHAL6B, UBE2W, ZDHHC12, PRPF40A, WASL, NDUFB7,
COA3, ARHGEF39, HYCC1, ARIH1, NPC1, UFSP1, SETD5, GET3, CCDC59, DDX3X, SAMD4B, CDK17, CLEC2B, VCPKMT, NUP98, MCL1, HPS6, RANBP2, SLC27A4, SRRM1, ZNF292
